Organism: Homo sapiens
Source: DisGeNET, all sources
Class: Disease or Syndrome

Score below 0.1, mostly text-mined (9):
SPAST, KIF5A, KIF5B, KIF5C, CYP7B1, PNPLA6, ERLIN2, ATL1, DDHD1

Disease: Pure hereditary spastic paraplegia
UMLS: C0393555
